stress-induced mitochondrial fusion
Canis lupus familiaris, Gene Ontology annotations

Merging of two or more mitochondria within a cell to form a single compartment, as a result of a disturbance in cellular homeostasis.

Identifier: GO:1990046
Parent terms: is a mitochondrial fusion; is a cellular response to stress
Aspect: biological process
Evidence codes: IEA electronic annotation

Genes annotated directly (1):
- STOML2 (stomatin like 2): involved in, IEA
